# histone H3 ubiquitin ligase activity

Organism: Rattus norvegicus
Source: Gene Ontology annotations
Aspect: molecular function
Evidence codes: ISO sequence orthology

Catalysis of the transfer of ubiquitin to a histone H3 substrate.

Genes annotated directly (1):
- Uhrf1 (ubiquitin-like with PHD and ring finger domains 1): enables, ISO

Further genes annotated to more specific terms (3):
G2e3, Hltf, Phf7

Identifier: GO:0141055
Parent terms: is a histone ubiquitin ligase activity
Child terms with annotated genes: histone H3K23 ubiquitin ligase activity (2); histone H3K18 ubiquitin ligase activity (1); histone H3K14 ubiquitin ligase activity (3)
